RNA transport
Homo sapiens, miEAA, miRPathDB KEGG mature

microRNAs (29):
- hsa-let-7b-5p
- hsa-miR-1180-3p
- hsa-miR-1203
- hsa-miR-125b-5p
- hsa-miR-149-5p
- hsa-miR-155-5p
- hsa-miR-16-5p
- hsa-miR-186-5p
- hsa-miR-2054
- hsa-miR-218-5p
- hsa-miR-30a-3p
- hsa-miR-30a-5p
- hsa-miR-3142
- hsa-miR-324-5p
- hsa-miR-3684
- hsa-miR-376a-2-5p
- hsa-miR-423-3p
- hsa-miR-4752
- hsa-miR-517a-3p
- hsa-miR-517b-3p
- hsa-miR-517c-3p
- hsa-miR-561-3p
- hsa-miR-615-3p
- hsa-miR-660-5p
- hsa-miR-744-5p
- hsa-miR-8088
- hsa-miR-888-5p
- hsa-miR-92a-3p
- hsa-miR-944
